# TRIAP1

Organism: Homo sapiens
Source: miEAA, NPInter precursor

microRNAs (3):
hsa-mir-320a hsa-mir-137 hsa-mir-216b
